GO term: positive regulation of nitric oxide-cGMP mediated signal transduction
Species: Mus musculus
Database: Gene Ontology annotations
Description: Any process that increases the rate, frequency or extent of nitric oxide-cGMP mediated signal transduction.
Identifier: GO:0141150
Parent terms: is a regulation of nitric oxide-cGMP mediated signal transduction; is a positive regulation of intracellular signal transduction
Regulates: positively regulates nitric oxide-cGMP-mediated signaling
Aspect: biological process
Evidence codes: IEA electronic annotation; IMP mutant phenotype; ISO sequence orthology; ISS sequence or structural similarity

Genes annotated directly (6):
- Gucy1a2 (guanylate cyclase 1, soluble, alpha 2): acts upstream of or within, IMP (positively regulates nitric oxide-cGMP-mediated signaling) PMID:16614755
- Gucy1a1 (guanylate cyclase 1, soluble, alpha 1): acts upstream of or within, IMP (positively regulates nitric oxide-cGMP-mediated signaling) PMID:16614755
- Kdr (kinase insert domain protein receptor): acts upstream of or within, ISS; ISO
- Ddah1 (dimethylarginine dimethylaminohydrolase 1): involved in, IMP PMID:19917889; ISO PMID:14638548
- Scarb1 (scavenger receptor class B, member 1): involved in, IEA; ISO
- Rln1 (relaxin 1): acts upstream of or within, IMP PMID:19073841; ISO
